Gene set: read
Species: Homo sapiens
Database: Harmonizome dataset GeneRIF Biological Term Annotations
Set type: biological term
Association: gene-biological term associations from literature-supported statements describing functions of genes
Measurement: association by literature curation

Genes (18):
- PDGFB (platelet derived growth factor subunit B)
- EHMT1 (euchromatic histone lysine methyltransferase 1)
- GBX2 (gastrulation brain homeobox 2)
- KCNH2 (potassium voltage-gated channel subfamily H member 2)
- BDNF (brain derived neurotrophic factor)
- MMP19 (matrix metallopeptidase 19)
- HBB (hemoglobin subunit beta)
- VDR (vitamin D receptor)
- LRRK2 (leucine rich repeat kinase 2)
- MTNR1B (melatonin receptor 1B)
- TRAF1 (TNF receptor associated factor 1)
- KDM1A (lysine demethylase 1A)
- FGFR1 (fibroblast growth factor receptor 1)
- SLC6A4 (solute carrier family 6 member 4)
- GAD1 (glutamate decarboxylase 1)
- MAOA (monoamine oxidase A)
- COMT (catechol-O-methyltransferase)
- GAD2 (glutamate decarboxylase 2)
